# rno-miR-125b-2-3p

Organism: Rattus norvegicus
Source: miRDB v6.0
Method: targets predicted by MirTarget, scored from 50 to 100; a score above 80 is most likely real

Predicted targets, score 80 to 90 (36):
Abcb1a, Alx4, Ankh, Ankib1, Bcl6, Cacnb2, Chd1, Chmp5, Cldn16, Crmp1, Dab2, Dio1, Elavl2, Ermp1, H3f3b, Jag1, Kif13a, Laptm4a, Naa40, Ncald, Np4, Nrip1, Ocln, Osbpl11, Pnrc1,
Prkci, Prkcsh, Ratnp-3b, Slc4a10, Sslp1l1, Stk36, Syt4, Tasp1, Tbl1x, Trat1, Tspyl1

Predicted targets, score 90 to 100 (16):
Api5, Armcx2, Cd28, Cdk8, Cog6, Ctnnbip1, Cyria, Ddi2, Lasp1, Mex3b, Otud7b, Pcmtd2, Sec24b, Wee1, Zfand6, Zfp26
